# Elsahy-Waters syndrome

Organism: Drosophila melanogaster
Source: Alliance of Genome Resources disease annotations
Evidence codes: IEA electronic annotation

A syndrome that is characterized by brachycephaly, facial asymmetry, marked hypertelorism, proptosis, blepharochalasis, midface hypoplasia, broad nose with concave nasal ridge, and prognathism; radicular dentin dysplasia with consequent obliterated pulp chambers, apical translucent cysts, recurrent infections, and early loss of teeth; vertebral fusions, particularly at C2-C3; and moderate mental retardation.

Associated genes (1):
- shg (shotgun): implicated via orthology, IEA based on CDH11 (Hsa)

Identifier: DOID:0080631
Synonyms: Brachioskeletogenital Syndrome; branchioskeletogenital syndrome; BSG syndrome; ESWS; hypospadias, hypertelorism, upper lid coloboma, and mixed-type hearing loss
Parent terms: is a bone development disease; is a syndrome
